# DCP2 (decapping mRNA 2)

Organism: Homo sapiens
Source: ChIP-Atlas target genes
Method: ChIP-seq peaks within 1 kb of the transcription start site, averaged over public experiments; at most 1,000 genes are listed

Genes ranked by mean peak score (1000):
KDM3B, ROM1, EML3, RFX7, ACBD4, RAPGEF1, RBM17, SRCIN1, ATMIN, COMTD1, LINGO1, DNAJC11, TSEN54, CASKIN2, CLPB, ARHGAP22, ATP5MC2, LSM11, TMEM170A, SF3A3, MAP2, COXFA4L3, RHOF, CACNB3, MED23,
METTL5, OXR1, TPBGL, SLC14A2, PSMD6, NYAP1, DHRS13, PNMA6E, ZBTB39, DHX8, TDRD7, AP5B1, PKN3, SCNN1G, FBXO34, CRYBG1, NRTN, MYO18A, GCLM, AHCY, VPS13D, PDS5A, HECTD1, EPHB3, HNRNPH1,
DDX18, SCAND1, RBIS, STAG2, SRGAP1, TMEM179B, B9D1, MZT2A, MAP3K5, ZCCHC4, TMEM141, MYRF, SRXN1, EPB41L4B, BTC, MED4, ADRM1, TMEM200B, STK17A, CENPB, CDC25B, RUFY2, HES3, SMARCC2, RASGEF1C,
PRAME, CCDC144A, ELMO3, TPGS1, TPR, ODR4, NSFL1C, STAG1, CCDC59, MYO1D, AGO1, SH3GL1, RSAD1, U2AF2, ABCA3, VARS1, RILP, ZNF425, ZNF398, TEX261, GLTPD2, CRACR2A, KANSL1, B3GLCT, MTUS2,
TMC7, MAPK1IP1L, XKR8, ANKRD36B, KMT2A, DUSP1, DNAAF3, FAM171A2, SLC35B2, NSMCE4A, PAFAH2, PLEKHG4, ALG5, CEBPA, PPL, INTS1, TCTN3, R3HCC1, ADPRS, NCBP3, ANKRD52, EIF2D, LRRC37A3, IL1RAP, DGKZ,
MRPL17, POLM, RBBP5, BPTF, GORASP2, N4BP2, PRICKLE1, SNX19, ZFYVE9, UGP2, C1QBP, RHOT2, CREG2, C1orf115, PPP5C, BMP1, HS1BP3, WRAP53, TP53, EPC1, PTPRE, CEMIP, RAD54L2, CTCF, LRRD1,
MECOM, CDK11B, CCDC88A, KCNJ11, SPECC1, PIGH, CCDC71L, ANKAR, MYO7A, VSIR, ANKRD36, MAML2, NBN, FRG1, FOXD2, OXTR, NOC3L, ARL8B, CDK11A, TYSND1, EEF2K, ASB6, UTP3, PABPC4, ELL2,
PRRC2B, CXorf58, BCAS4, SARS2, MRPS12, INTS15, SRSF4, ATP5MJ, ZNF638, TOMM20L, ZNF783, GLI2, CDC42EP2, VPS36, PINK1, DISP3, SMPD4, MZT2B, SRRM3, NSG2, DPEP2, LRRC37B, REEP5, MEAF6, CCS,
CCDC87, SYT17, CENPS-CORT, CENPS, TP53I3, SGPL1, ESCO1, FGD4, THBS1, TMEM201, FCHSD2, ASNS, GTF2H2, RRP1, PCBD2, DAPK2, USF2, FRMD3, TMBIM1, TLL2, SOS1, PATZ1, KCTD6, ROBO3, ZNF593,
CIZ1, C1orf232, GRIN2B, YTHDF2, WDR74, LPCAT4, GTF2H2C, RWDD3, ARL2, LPGAT1, DNPH1, BEND3, CLDN1, CARM1, PRDM8, CAB39, ZNF786, KCNIP2, TTLL4, KAZALD1, SNAPC5, SMIM8, ZNF554, UBE4B, ZFAND4,
DTX4, FAM241B, PPM1H, POLR3E, FRA10AC1, SPMIP4, FXN, NTRK2, NOXA1, ADCK5, RCOR3, SLC25A51, MRPL34, FAM3C, CXCL3, SEC24B, MAPK8IP3, TM7SF3, ERFE, DNM1, ABCB10, TAP1, PSMB9, MTF2, HLCS,
AURKAIP1, PXYLP1, SRD5A3, GTF2H2C_2, DMTN, IBA57, DTWD2, VPS37D, GNAI1, TAS1R1, NOL9, MAST1, IQANK1, SACK1H, CRBN, SCN8A, ZNF706, TACC2, NDUFA6, MATN2, PARL, PDS5B, PPP1CA, PARP1, ANKRD46,
PPIF, CHD1L, KIF21A, RASD1, NFKB2, MESP1, OLFM2, CYP1B1, PDE4A, INPP5E, CDKN2B, NAE1, TCAF2, ANKRD18A, RNF207, EEIG2, SMARCD2, TIMCC, DCXR, AP5S1, HINT3, ATAD2B, PLEKHG5, DPY19L4, EHD1,
MTMR6, CPSF1, TMEM51, RRP9, PRKCQ, PARP3, NSUN4, NDUFV1, FMNL3, EP400, EIF3G, PPA2, CAMTA2, SMPD2, PPIL6, MISP3, ZNF436, SSBP1, SCAF8, ZC3H12C, TRAF6, SYCE3, RAG1, COL1A1, TTLL12,
TTC9B, SLC39A13, PSMD11, PDE5A, NCKAP1, CYB561D1, PRPF6, MISO1, PAIP1, FOXO6, CISD3, MYCL, GNAI2, STARD10, STPG1, NIPAL3, LIMK2, FHIP2A, C1QL4, ADAMTS7, NECAP2, ADRA2B, TRPC4AP, ITGB3, ARL4A,
USP2, RCC1, KAT6A, MPC1, GSTO2, CELF1, BOLA3, ATXN7L1, GBA1, SSBP4, MTRES1, ACSF3, HNRNPLL, CRKL, CDC73, MLLT1, SLC25A22, RPS20, BNIP1, RHBDD1, IRS1, CTXN1, WDR38, RIMBP3C, RIMBP3B,
KIF1B, GDPD5, NLE1, MTDH, MAP7, CSPP1, SYNJ2, SLC35B1, NUDT15, METTL8, MAFA, DCAF17, PCNX1, ADAM15, TRAM1, TRAPPC5, RASL11A, NFE2L2, NDUFAB1, ZNF212, VPS4A, RBM45, SRI, HAUS7, AARS2,
ENOSF1, PRKAG2, ARK2N, KHK, FAM171A1, TMEM106C, DPH7, TMEM184A, ANK3, PPARD, FCHO2, RNF214, PCSK7, B4GALT7, NPPC, RAD51D, GRK5, UBE2L3, THEM6, SNX18, NPDC1, GAA, TGFA, PRR14, DYNC1LI2,
TOMM6, RET, TOX4, RABGGTA, RAB2B, MIF4GD, KDELR1, DIAPH1, RP9, POLR2J3, NCKIPSD, AKAP19, MRPS31, NPAS4, HS3ST1, DPP8, WDR11, CASP7, ASCL2, MTFR1, DCAF10, PTMS, DEF8, COIL, TRIM8,
RNF216, GPAT4, RAB3IP, LMBRD1, CTNNB1, RIMBP3, CDK5RAP3, EIF3F, IL18R1, CRLF3, SPINK2, PRKAB2, ALAD, KCTD18, DRAP1, C11orf68, ZZZ3, CYREN, KRTAP5-5, GALT, PCOTH, MIPEP, P4HA1, NABP2, LYRM9,
AP3M2, TMEM82, KDF1, GEMIN4, IFT38, SVIL, POLR3A, LRFN2, CXCL2, PIGO, TSLIG3C, SLC25A15, FAM133B, CALB2, STX16, MAP3K6, INTS12, GSTCD, QDPR, EFHD1, METAP1, RNF215, USH1G, OTOP2, SATB2,
RGS9, RGS6, ARID2, WDR41, TRABD2B, MYL5, MTRNR2L8, ATP5ME, SIRT4, PPP6C, H4C15, H4C14, CLTB, ADORA2B, ZBTB34, SLC24A1, INTS14, SRF, RELT, HDDC3, PRPF18, PPM1F, ITPR2, NOTCH2NLC, AMZ2,
ABI1, TOMM22, KCTD14, H2AX, GEMIN7, FGFBP3, FAM131C, C9orf40, STEAP2, MIS18BP1, NDUFS7, GOT2, ZC3H7A, XYLB, GINS4, DNAJC22, CFAP92, C17orf75, ANKRD36C, UBFD1, SLC29A3, EARS2, GSTP1, SRP9, RASAL1,
PITPNM1, NECTIN1, TFAM, PSMC4, KLC2, HIF1AN, RAB12, SLC35E2A, ENDOG, ERMP1, RPIA, FABP6, DENND4B, DDX46, UBQLN4, SPRYD7, SFMBT1, RHOU, LAMTOR2, KANSL3, CEP135, TRRAP, STIM1, NEDD4, XXYLT1,
AP2A2, SH2D4A, HCN3, RHOG, MATCAP2, DAGLA, PCBP2, LRRC59, C19orf12, ANP32B, SOCS1, SLX9, ZNF341, RUSC1, PHLDA1, NEMF, CCDC83, TFEB, XTBD1, RNF7, FITM2, SNX17, RPL26, RNF14, EIF2B4,
THEM4, MUC1, RASGRP1, INKA2, DDX20, PTPRU, GTF3C3, CCPG1, PIERCE2, ZNF76, LPIN3, IPO9, VWA2, IDE, SMIM12, MMAA, EXOG, PPRC1, LMO1, GNPTAB, WDR70, NMNAT1, LZIC, WIZ, SIRT1,
RPL10A, NFKBIA, NCOA2, MAP4K5, LXN, KIF27, ATL1, TLCD1, RUVBL2, GYS1, BACC1, ST3GAL5, SMIM29, SH3GLB1, TEDC1, RNF141, MAN2C1, IRAK2, FUT8, TPD52L1, TMC4, LPCAT3, HECTD2, PSTK, AXIN1,
ANKRD39, TRIM58, KLHDC8B, PFDN4, CREM, SAAL1, IL6R, SLC25A4, DNMT3A, PRICKLE4, FRS3, SPR, HEBP2, IQGAP2, PSD3, NUDT17, SLC33A2, CBL, ZNF843, ACCS, TCF7L2, TCF7L1, PRSS12, NBPF1, ARHGEF12,
DCP1A, LTBP1, ITM2C, CHMP7, GCLC, FBXW5, C8G, FLT3LG, POLDIP3, KAT2B, GPR160, RAD52, SMIM5, SNRPD1, SLC35E2B, PLAC8, PTEN, KLLN, CCDC110, H6PD, STAU2, GRAMD1C, NOB1, FAM199X, DYNLL1,
KDM1A, BICD2, RPP14, POLR2J, MTF1, HTD2, CIAO3, LZTS2, NFAT5, TOP3B, PTPRK, PDE2A, IL17D, GPN3, FAM216A, DCAF5, PTP4A2, PRKCE, ADSS2, HEXIM1, ZNF639, TMEM44, STPG2, ANKK1, ZNF3,
MYO5B, HOOK2, TBC1D24, POLR2J2, DRC4, DBNDD1, ARHGEF16, PPP2CB, COMMD2, SUGCT, SEPTIN9, REPS1, MPLKIP, COG2, RPS29, GPAM, FAM162A, MIX23, STK10, NELFB, PPARGC1A, PREP, MYLIP, ASAP2, CLUL1,
VTA1, NMBR, RPS15, PTDSS2, CABP1, ABLIM3, NUDT8, CCR7, TRIM46, MARCHF2, KRTCAP2, ZNF746, EPHA4, B4GALT6, PLK3, P3H4, C2orf72, AMFR, PRMT2IP, TMEM222, PXK, LRRC8C, CNEP1R1, TAP2, PEX3,
BIRC2, ATG16L1, ADAT2, OMA1, MRPS2, DAB1, PIERCE1, MXI1, CCDC6, ZNF343, TSSC4, EXOSC6, POLR1F, MAP2K1, KCNT1, FAF2, CCDC175, CAV1, TNFAIP3, SPIN1, EXOC6, BCAR3, STXBP3, TRAPPC3, MTA3,
USPL1, RHOQ, POU2F2, HMGB1, DENND6B, ATP6V1E2, TPM1, NOTCH2NLA, ANKS6, ZNF319, USB1, PPP6R1, HERC6, POMK, DST, BEND6, ATR, STYK1, PRPF38A, ORC1, SFR1, NRARP, NDUFAF4, KLHL32, APBA1,
PAXBP1, FOXJ3, FAM149B1, ECD, ABHD14B, ABHD14A-ACY1, ABHD14A, MC5R, KIF26A, HIBCH, H4C12, ZBTB45, PHAX, KIF22, ZNF25, TGFB1, FIBCD1, TP53BP2, MICAL3, ZNF609, DNMBP, FBXL13, ARMC10, METTL9, DOCK8,
GSTA4, UBE3D, OTUD3, MND1, TP53I11, SYT7, SVIP, CBLL1, PTPN9, PCGF5, ARMH3, SMIM13, RNF6, DNAAF2, BRWD1, VWA8, SOCS3, LPAR1, PGAM1, MTHFD1L, KMT2B, DMKN, HNRNPDL, ADRA2A, TRIP4,
SRSF9, ETFDH, C4orf46, TBX3, RAB5IF, COPS7B, ZDHHC18, SH3GLB2, TMBIM4, SNX10, HPS6, EIF3C, ALKBH2, SNX16, C15orf40, FBXO4, VPS18, SHROOM1, NT5C, ABT1, SEMA5B, GFM1, TAMM41, TAF1C, CRYM,
ANKRD31, SLC3A2, PTBP3, MRPS34, EME2, PPP6R2, PPIP5K1, GRM4, FANCF, SHBG, FXR2, TBC1D19, BRD7, ATP6V0D1, ACY1, PMP22, AQR, FBRS, CRELD1, SGK1, CES3, APBB2, RRP8, P2RY2, MDM2,
ILK, DGAT1, PDLIM1, PLCB3, GNAL, FIS1, H4C11, ABO, POLR2C, NOTCH2, IDH1, POU2F1, IGFBP4, LSS, ANKRD2, SIK2, MED13L, FDXACB1, ERRFI1, CAMK2D, CFAP68, PPIL4, SCAI, PSMF1, NOM1,
ERBB3, SEPTIN5, APOBEC3B, IARS1, NLRX1, AGFG1, SYMPK, FOXA3, DPYSL3, C10orf88, TUBB2A, WDR18, BAIAP2L1, STAT3, SSBP2, ARHGEF5, SLC22A23, KCNK5, IRF9, CPNE7, CCDC7, VCP, EOMES, PPP1R3B, IL12A
